Organism: Mus musculus
Source: Gene Ontology annotations
Aspect: cellular component
Evidence codes: IEA electronic annotation; ISO sequence orthology; ISS sequence or structural similarity

Genes annotated directly (7):
- Nup153 (nucleoporin 153): located in, ISO
- Tnpo3 (transportin 3): located in, ISS; ISO
- Xpo1 (exportin 1): located in, IEA; ISO
- Nup62 (nucleoporin 62): located in, ISO
- Bicd2 (BICD cargo adaptor 2): located in, ISS; IEA; ISO
- Ranbp2 (RAN binding protein 2): located in, ISS; IEA; ISO
- Eif5a (eukaryotic translation initiation factor 5A): located in, ISO

GO term: annulate lamellae
Stacks of endoplasmic reticulum (ER) membranes containing a high density of nuclear pores, thought to form from excess nuclear membrane components, that have been described in a number of different cells. Annulate lamellar membranes are continuous with and embedded within the ER.
Identifier: GO:0005642
Parent terms: is a membrane; part of nuclear outer membrane-endoplasmic reticulum membrane network
